Organism: Mus musculus
Source: miEAA, miRWalk GO mature

microRNAs (12):
mmu-miR-221-3p, mmu-miR-222-3p, mmu-miR-7b-5p, mmu-miR-26a-5p, mmu-miR-24-3p, mmu-miR-494-3p, mmu-miR-297a-5p, mmu-miR-136-5p, mmu-miR-362-5p, mmu-miR-9-5p, mmu-miR-34b-5p, mmu-miR-149-5p

microRNA set: GO0043303 mast cell degranulation
